# Hyperesthesia

Organism: Homo sapiens
Source: Rat Genome Database disease ontology annotations
Evidence codes: EXP inferred from experiment

Increased sensitivity to cutaneous stimulation due to a diminished threshold or an increased response to stimuli.

Genes annotated directly (1):
- KNG1 (kininogen 1): EXP from CTD PMID:8190269

Identifier: DOID:9007251
Synonyms: hyperesthesias; Hyperesthetic Sensation; Hyperesthetic Sensations; Oxyesthesia; Oxyesthesias; Tactile Hyperesthesia
Parent terms: is a Somatosensory Disorders
